# pituitary gland development

Organism: Danio rerio
Source: Gene Ontology annotations
Aspect: biological process
Evidence codes: IEA electronic annotation; IMP mutant phenotype

The progression of the pituitary gland over time from its initial formation until its mature state. The pituitary gland is an endocrine gland that secretes hormones that regulate many other glands.

Genes annotated directly (4):
- gli1 (GLI family zinc finger 1): acts upstream of or within, IMP PMID:12710963
- greb1 (growth regulating estrogen receptor binding 1): acts upstream of or within, IMP PMID:28606834
- lhx4 (LIM homeobox 4): acts upstream of or within, IMP PMID:39000439
- prop1 (PROP paired-like homeobox 1): involved in, IEA

Further genes annotated to more specific terms (11):
fgf3, rax, dmrta2, smo, oxtra, ascl1a, shha, dzip1, six1b, disp1, pitx3

Identifier: GO:0021983
Parent terms: is a gland development; part of diencephalon development; part of endocrine system development
Child terms with annotated genes: adenohypophysis development (12); neurohypophysis development (2); hypophysis morphogenesis (2)
